Organism: Mus musculus
Source: Alliance of Genome Resources curated wild-type expression
Aspect: anatomical structure

Genes expressed here (8):
- Robo2 (roundabout guidance receptor 2): (TS23, RNA in situ) PMID:33347679; (TS22, RNA in situ) PMID:33347679
- Robo1 (roundabout guidance receptor 1): (TS22, RNA in situ) PMID:33347679; (TS23, RNA in situ) PMID:33347679
- Irx2 (Iroquois homeobox 2): (TS22, RNA in situ) PMID:11520674
- Igfbp4 (insulin-like growth factor binding protein 4): (TS22, RNA in situ) PMID:9685224
- Cdon (cell adhesion associated, oncogene regulated): (TS22, knock-in reporter) PMID:36265686
- Irx1 (Iroquois homeobox 1): (TS22, RNA in situ) PMID:11520674
- Stc1 (stanniocalcin 1): (TS23, RNA in situ) PMID:11691643
- Igfbp5 (insulin-like growth factor binding protein 5): (TS22, RNA in situ) PMID:9685224

Further genes annotated to more specific terms (3):
Chrd, Gdf5, Slit3

Structure: hindlimb interphalangeal joint
Identifier: EMAPA:36337
Parent terms: is a foot joint; is a interphalangeal joint; part of hindlimb digit
Child terms with annotated genes: hindlimb digit 1 interphalangeal joint (1); hindlimb digit 2 interphalangeal joint (1); hindlimb digit 3 interphalangeal joint (1); hindlimb digit 4 interphalangeal joint (1); hindlimb digit 5 interphalangeal joint (1); hindlimb proximal interphalangeal joint (1); hindlimb distal interphalangeal joint (2)
